Organism: Homo sapiens
Source: Harmonizome dataset CTD Gene-Chemical Interactions
Set type: chemical
Association: gene-chemical associations by manual literature curation
Measurement: association by literature curation

Genes (27):
CDK2, PARP1, CASP2, SP1, RBL2, GADD45A, STXBP5, TNFRSF10A, CCNA2, NFKBIA, CTSL, JUN, CASP9, MRE11, TGM2, MAPK1, RELA, CDKN1A, CTSD, MAPK3, POLR3E, CASP8, E2F1, TOP2A, RARG,
RARA, CASP3

Gene set: CD 437
Link: http://ctdbase.org/detail.go?type=chem&acc=C099555
